Organism: Homo sapiens
Source: Gene Ontology annotations
Aspect: biological process
Evidence codes: ISS sequence or structural similarity; NAS non-traceable author statement

Genes annotated directly (2):
- MEX3D (mex-3 RNA binding family member D): involved in, NAS PMID:14769789
- ZNF385A (zinc finger protein 385A): involved in, ISS

GO term: mRNA localization resulting in post-transcriptional regulation of gene expression
Any process that modulates the frequency, rate or extent of gene expression after the production of a mRNA transcript by its transport into, or maintenance in, a specific location within the cell.
Identifier: GO:0010609
Synonyms: mRNA localisation resulting in posttranscriptional regulation of gene expression; mRNA localization resulting in posttranscriptional regulation of gene expression; posttranscriptional regulation of gene expression by mRNA localisation; posttranscriptional regulation of gene expression by mRNA localization
Parent terms: is a intracellular mRNA localization; is a post-transcriptional regulation of gene expression
